GFI1B (growth factor independent 1B transcriptional repressor)
Homo sapiens, ChEA3 tissue library, innate immunity

Content: genes co-expressed with the factor in samples of this tissue

Co-expressed genes (300):
BCORP1, FBXW10, RP11-74M13.4, ZNF333, SHISA9, RP11-473P24.2, L2HGDH, RPLP0P2, AC109486.1, TMEM184A, GGT6, SLC15A1, STRC, ZNF774, FUT2, HNRNPA1P40, INMT, ACSL6, YWHAQP5, MYLK3, CYB5R5, OR7D2, PDE11A, LYPD5, PGBD4,
SH2D3A, PRDM7, ZNF506, GSTO2, CYSLTR1, ARX, GLIPR1L2, RHD, ZC3H11D, SACK1F, TMC4, PPIAL4G, RP11-153I24.5, PKD1L2, HNRNPA1P54, RP11-307A17.2, TREH, INO80C, GRAMD4P3, C6orf132, SFTPB, H2BC26, SPATA6L, ZNF835, NPFFR1,
KLRD1, EFCAB12, NOS1, AKR1B15, OPHN1, CFAP74, ABCC9, PDZD7, GCNT3, KIF6, TMPRSS4, TRIM72, FAM221A, VSTM4, GCM1, NPIPB4, KIR3DX1, LYRM1, ONECUT3, SLC27A5, TCF23, ALG14, CFAP69, C4orf36, COX6B2,
GPLD1, EFCAB5, EXPH5, SCLY, HTN1, BCL2L15, TPH2, PARP15, SLC9A4, NKAP, ST8SIA5, SLC25A45, ZBTB8B, CCT6B, NEK5, C12orf60, FUT1, TOGARAM2, CYP1A2, RP11-646I6.3, MS4A2, SNX22, SHOX, ADGRF5P1, CYP3A5,
DEPDC4, INAFM1, AARD, KCNB1, ZNHIT1, SAG, TAC4, COL28A1, ZNF442, MLANA, C8orf34, RP11-515E23.1, RP1-296G17.3, CA5A, FBXO48, RP11-10O17.1, MYOG, ZNF527, CCDC122, ZC3H8, WFDC1, CRPPA, RASEF, ZNF688, EMP2,
HERC2P8, CATSPERG, ZNF716, PLPP2, MROH7, GSDMB, DOC2A, TMEM68, ZFP42, MCF2L2, OR4A14P, HERC2P5, MANSC1, GCGR, PERM1, PCDHB1, RBM22P2, ZDHHC14, CTC-479C5.12, HYKK, SLC3A1, MYO3B, RP11-331G2.6, TSPAN10, CFAP92,
RP11-526A4.1, LRRC2, KLB, GDPGP1, CTC-543D15.1, FBXO15, SPINK9, TRAPPC3L, SCRG1, WTIP, KCNE4, KLK10, CTD-2062F14.2, MGAT4C, ELAPOR1, HINFP, GTF2IRD2, REXO1L1P, EFCAB11, ANKS4B, AP002962.1, CIBAR1P2, TMEM145, PGM5P2, SHH,
RP11-111M22.2, RP11-1217F2.19, CHST12, COA8, AC073065.3, RAD54L2, RP11-749H20.3, VWA5B1, UNC13C, CHST6, CRYBB2P1, GYG2P1, SLC1A6, MRPS17, ZNF665, PPP1R13L, SLC26A4, XKR9, KCNV1, POU2F3, RP11-169L17.3, A1BG, ZNF7, ADRA1A, MYOM3,
C2orf81, FOXL2NB, C15orf40, AP006285.1, AP006285.2, ADIPOQ, SULT1B1, SLC24A2, CDH19, BTBD9, SKINT1L, CRX, ASB3, POTEC, AL023875.1, MINAR2, AGBL4, TRIM58, GNRHR2, ACSBG1, WDPCP, CYP4F8, MAB21L3, RP11-15G8.1, MYO15A,
TMEM212, AC008565.1, Z97634.3, ANKRD30B, TSLIG1, BORCS8, U2AF1L4, SLX4IP, ETFBKMT, SLC52A1, TRIM73, AC006509.7, KRT26, MYCBPAP, OTUD6A, ATAD3C, AAMDC, GJD2, ZNF556, CCDC169, LIPH, AC008686.1, ZNF26, GTF2IP7, KLHL34,
FAM228B, SCYL3, IQANK1, RP5-994D16.11, GEMIN6, GAMT, SLC26A8, H4C15, AC008914.1, FRK, HOGA1, CCBE1, SPP2, KRT15, SPMIP5, CTC-539A10.7, CCNB3P1, FLJ42102, PLXDC1, KB-1980E6.2, ISG15, ZNF891, CCDC144CP, RP11-229P13.2, GOLGA6L2,
PIGB, PHKG1, CCDC157, NAALADL2, CERS3, ZNF426, ZNF829, RPS6KA5, SLC14A2, ZNF546, AC073333.1, PIWIL3, ANKRD36BP2, SLC13A5, SPATA17, DAND5, USHBP1, ABO, CFAP221, FBXL18, AP4S1, DCD, OLAH, SLC4A5, AFG2A
